Organism: Homo sapiens
Source: ChEA3 tissue library, prostate
Content: genes co-expressed with the factor in samples of this tissue

Co-expressed genes (300):
KIRREL1, COTL1, PALM2AKAP2, MB21D2, SCRN1, UBASH3B, LOXL2, PYGL, ITGA3, KLHL5, GPR39, DCBLD2, RAB34, VIM, AXL, EPHA2, SH3KBP1, EXT1, CRIM1, TMEM156, NAGS, FJX1, ANKRD33B, PXN, DMKN,
MTCL1, RGS19, MSH2, MMP17, AIFM2, HMSD, PHF19, MYBL1, SYDE1, FRMD5, PGBD1, PRTFDC1, PPP1R18, MELTF, ITGB1, IKBIP, CCDC88A, SGCE, MSANTD3, FOXD1, SMOX, ARPC1B, POGLUT3, CAPN2, SEPTIN10,
S100A16, AMOTL2, AFAP1, RP11-686D22.3, TWIST2, KCNJ5-AS1, ACSL4, LPAR1, C8orf58, CHST11, DPY19L1, TMEFF1, EHD1, MST1R, ADGRE5, GRAMD1B, RHOF, TRAM2, ASAP1, CYRIB, HMGA1, TSPAN4, MGAT5B, VEGFC, EXOC2,
NCEH1, MGLL, CDCP1, C19orf33, RIN1, EHD4, TRPC1, RP11-40F6.1, MARCHF4, PHLDA1, CNTNAP1, TOR4A, UPP1, TPD52L2, MYEOV, KIFC3, PPP4R1, PTTG1IP, UCHL1, AFAP1L1, LGALS1, RP1-186E20.1, IGF2BP2, SHC1, TUBB6,
GPX8, GNAI2, PCDHA12, STK17A, TGFBR2, TRNP1, ANXA5, C1GALT1, DPP9, SLC25A43, CORO1C, CLIP2, AC009237.17, AC009238.7, NT5E, FGD1, PLS3, CHRNB1, EVA1A, TNFRSF12A, CERCAM, AKR1B1, CDCA4, ADCY3, PLP2,
POPDC3, BCAR3, SLC39A1, ACTN1, FBN2, ERLIN1, PAM, CGAS, SNX24, OSMR, CFL2, CEP170, HROB, PNMA2, MAFG, TRIP6, ADD2, IL11, FKBP9, MCUB, IKBKE, LHX1, RRP1B, PLOD2, ELF4,
MDFIC, PLIN3, KIF23, HPCAL1, DRAP1, IL27RA, CCNJL, OSBPL3, WWTR1, AGPS, FXYD5, EPB41L2, ARL6IP6, TPBG, AJUBA, RHEBL1, TMX1, ITPKA, IL18, PSMD4P1, ZYX, APBB2, LY6K, TPM3, CHST7,
SLC20A1, ANXA2, PARD3, IER3, SEMA4B, FSCN1, PKM, ANKS6, SNX6, MAF1, AC009238.8, ERCC2, PROCR, GFPT2, APOBEC3C, PVR, CAVIN1, CLMP, SLC35F3, FAM24B, SLCO4A1, FAM167A, CTNNAL1, KIF3C, SPRED1,
SMYD5, MYOF, ABCG4, DONSON, EMP3, CCDC82, GNA12, TMEM158, C11orf68, MSN, CHRAC1, CABYR, TPGS2, TNNT1, RGS20, SHISA7, TAP2, AKR1E2, EIF6, EFHD2, BCAT1, RFWD3, TFPI2, CKS1B, B4GALNT1,
BTG4, RNF182, LMNB2, CARM1, TNIP1, ABLIM3, AGPAT2, AHNAK2, ETS1, DNAJC9, LAPTM4B, SLC16A3, MXRA7, GSDMD, FLII, KCNK15, DNTTIP1, GKN1, STX2, BARHL2, OSBPL6, CAV1, LMNA, PRNP, HORMAD2,
AGFG1, CYCSP6, TRIM6, ARSJ, SLC35G2, TAGLN2, HOXB9, MOB1A, SLC6A6, MISP, UHRF1, CATSPER1, SBK3, BCAN, CCDC63, PDE4A, CLIP4, CT83, RAB11FIP5, FERMT2, ADAM19, PLEC, PCDHAC2, CNTNAP3P2, TSPAN5,
SEMA7A, IGFBPL1, DESI2, BCL2L1, RPS6KA4, MRPS10, VCL, AC098614.2, PFN1, CAV2, SERPINB8, TNNI3, MED15, KIRREL2, PLAAT1, AC009237.16, EVC2, INF2, C20orf141, MYH15, TAF2, FRMD6, ASB1, RUSC2, PPARG

Transcription factor: ETV5 (ETS variant transcription factor 5)
